# fructose biosynthetic process

Organism: Gallus gallus
Source: Gene Ontology annotations
Aspect: biological process
Evidence codes: IBA biological aspect of ancestor; NAS non-traceable author statement

The chemical reactions and pathways resulting in the formation of fructose, the ketohexose arabino-2-hexulose.

Genes annotated directly (1):
- SORD (sorbitol dehydrogenase): involved in, NAS PMID:15649778; IBA

Identifier: GO:0046370
Synonyms: fructose anabolism; fructose biosynthesis; fructose formation; fructose synthesis
Parent terms: is a fructose metabolic process; is a hexose biosynthetic process
